Organism: Gallus gallus
Source: Gene Ontology annotations
Aspect: biological process
Evidence codes: IDA direct assay

Genes annotated directly (2):
- TAS2R40 (taste 2 receptor member 40): involved in, IDA PMID:25180257
- TAS2R7 (taste receptor, type 2, member 7): involved in, IDA PMID:25180257

GO term: cellular response to diphenidol
Any process that results in a change in state or activity of a cell (in terms of movement, secretion, enzyme production, gene expression, etc.) as a result of a diphenidol stimulus.
Identifier: GO:1904561
Parent terms: is a cellular response to alcohol; is a cellular response to nitrogen compound; is a response to diphenidol
